Acadsb
Mus musculus, miEAA, NPInter mature

microRNAs (16):
mmu-miR-101a-3p mmu-miR-101b-3p mmu-miR-1192 mmu-miR-129-2-3p mmu-miR-140-3p mmu-miR-142a-3p mmu-miR-149-5p mmu-miR-3099-3p mmu-miR-325-3p mmu-miR-340-3p mmu-miR-345-3p mmu-miR-361-5p mmu-miR-374b-3p mmu-miR-495-3p mmu-miR-503-3p mmu-miR-693-3p
